Rhabdosargus sarba: curated Gene Ontology annotations
Source: UniProt-GOA
Evidence codes: ISS sequence or structural similarity

membrane (cellular component, GO:0016020)
- Q56V60 (Sodium/potassium-transporting ATPase subunit alpha): located in, ISS
